microRNA set: Kcnmb1
Species: Mus musculus
Database: miEAA, miRTarBase mature

microRNAs (1):
mmu-miR-133a-3p
